Organism: Homo sapiens
Source: Harmonizome dataset DisGeNET Gene-Disease Associations
Set type: disease
Association: gene-disease associations curated from genetic association studies
Measurement: genetic association by data aggregation from genome-wide association and other genetic association studies

Genes (20):
ADAM17 AFP CD163 ESR1 GPBAR1 GSTM3 GSTP1 HPGDS IFNG IL6 LGALS3 NLRP3 NR1H4 NR3C1 RIPK3 RORA SOCS1 TIPE2 TNFAIP8 WNT5A

Gene set: Acute On Chronic Hepatitis B
Link: https://www.disgenet.org/browser/0/1/0/C4728019
